Kinase: NTRK3 (neurotrophic receptor tyrosine kinase 3)
Species: Homo sapiens
Database: KEA3, HIPPIE library
Content: binding partners from HIPPIE

Interacting proteins (58):
- ABL1 (ABL proto-oncogene 1, non-receptor tyrosine kinase)
- ACAD10 (acyl-CoA dehydrogenase family member 10)
- APP (amyloid beta precursor protein)
- ATP7B (ATPase copper transporting beta)
- BDNF (brain derived neurotrophic factor)
- BEX3 (brain expressed X-linked 3)
- C1GALT1 (core 1 synthase, glycoprotein-N-acetylgalactosamine 3-beta-galactosyltransferase 1)
- C6orf120 (chromosome 6 open reading frame 120)
- C6orf58 (chromosome 6 open reading frame 58)
- CXCR4 (C-X-C motif chemokine receptor 4)
- DENND4A (DENN domain containing 4A)
- DOK5 (docking protein 5)
- DOK6 (docking protein 6)
- DYNLL1 (dynein light chain LC8-type 1)
- EFR3A (EFR3 homolog A)
- EHD4 (EH domain containing 4)
- EPHA2 (EPH receptor A2)
- FAM171A2 (family with sequence similarity 171 member A2)
- FRS2 (fibroblast growth factor receptor substrate 2)
- GNB2 (G protein subunit beta 2)
- GNB4 (G protein subunit beta 4)
- HEATR6 (HEAT repeat containing 6)
- HSP90AA1 (heat shock protein 90 alpha family class A member 1)
- HSP90AB1 (heat shock protein 90 alpha family class B member 1)
- HTR2A (5-hydroxytryptamine receptor 2A)
- INTS7 (integrator complex subunit 7)
- IRAK1 (interleukin 1 receptor associated kinase 1)
- IRAK3 (interleukin 1 receptor associated kinase 3)
- IRS1 (insulin receptor substrate 1)
- JUN (Jun proto-oncogene, AP-1 transcription factor subunit)
- KIDINS220 (kinase D interacting substrate 220)
- MAPK1 (mitogen-activated protein kinase 1)
- MAPK3 (mitogen-activated protein kinase 3)
- MTOR (mechanistic target of rapamycin kinase)
- MYADM (myeloid associated differentiation marker)
- NDFIP1 (Nedd4 family interacting protein 1)
- NGFR (nerve growth factor receptor)
- NTF3 (neurotrophin 3)
- NTRK1 (neurotrophic receptor tyrosine kinase 1)
- PAG1 (phosphoprotein membrane anchor with glycosphingolipid microdomains 1)
- PKM (pyruvate kinase M1/2)
- PLCG1 (phospholipase C gamma 1)
- PLCG2 (phospholipase C gamma 2)
- PTCD2 (pentatricopeptide repeat domain 2)
- PTPN1 (protein tyrosine phosphatase non-receptor type 1)
- PTPRS (protein tyrosine phosphatase receptor type S)
- RASGRF1 (Ras protein specific guanine nucleotide releasing factor 1)
- RPTOR (regulatory associated protein of MTOR complex 1)
- SH2B1 (SH2B adaptor protein 1)
- SH3BP4 (SH3 domain binding protein 4)
- SHC1 (SHC adaptor protein 1)
- SHC2 (SHC adaptor protein 2)
- SORT1 (sortilin 1)
- SQSTM1 (sequestosome 1)
- TBC1D24 (TBC1 domain family member 24)
- TMEM11 (transmembrane protein 11)
- TMEM192 (transmembrane protein 192)
- TNK2 (tyrosine kinase non receptor 2)
